Transcription factor: IRF1 (interferon regulatory factor 1)
Organism: Homo sapiens
Source: TFLink, small- and large-scale evidence (part 4 of 4)

Targets, continued:
FAM117B, MCRS1, GLT8D2, NAP1L1, RND2, HGD, WSCD2, BAZ2B, TRIM66, F2RL3, AGFG2, HS6ST1, GNG7, RAPGEF3, NFKBID, ALPI, PSMB2, LETMD1, SNF8, BORCS7, TRPM4, CLPTM1L, PAF1, ZNRF3, HGSNAT,
RESF1, SNX14, COLGALT1, OMA1, DPM3, ARL6IP5, SLC22A23, NR2C2AP, OXCT1, MYB, AP2S1, NDUFA5, TXNDC11, APOO, BCAT1, H2AZ2, MED27, LRRC37A3, ARPP19, VWA7, AFG3L2, ABHD15, NXPH4, SHH, SYP,
APOBR, GM2A, SPEF1, EIF3M, USP47, MECP2, MTFR1L, CDCA7, C4orf46, MIDEAS, ETNK1, SLMAP, COPB2, ZCCHC17, CXCL3, WDR83OS, OSMR, MAP3K7, ETV3L, NABP1, ELFN2, NPDC1, SPTBN1, SLC10A7, SETD7,
RHAG, ZNF75A, DPH5, UBR5, OPA1, PSMD10, PPP3CA, PEF1, MALL, ZSWIM9, PDCD2L, ISG15, GRTP1, METRNL, NBPF12, CSTF1, KIF20A, ZNF789, RTCB, LOC112694756, RTF1, TXNDC2, CAP1, METTL18, SULT2B1,
NOL12, ZNF717, GET1, PDHX, PIP5KL1, ING4, TMEM127, LITAF, CLEC4E, THOC2, EVA1C, LMF1, MSH6, ARHGEF39, KLHL22, TIMCC, RSU1, IP6K2, MT-ND3, ZNF333, ECPAS, RHOC, DNAAF5, ERCC6, SLA,
HLF, MNX1, COG2, CPPED1, DDX27, DAPP1, NXNL2, RBCK1, POT1, PPM1L, ZNF724, MARK1, VEGFA, SLC35E3, WBP1L, AMZ2, ISCA1, SLC8A1, MRFAP1L1, PLEKHA6, KRT86, RAB6A, PRDM15, EHHADH, RASGEF1A,
FRAT1, OPHN1, FADS2, DLG4, RNF166, TLR5, MEAK7, ZSCAN26, PSMB1, ANP32E, GSDMC, OTUD7B, TMEM9B, NPY1R, ABCA2, ZNF432, SDHA, QTGAL, ART3, GRN, PPM1N, MGAT4B, PARD6B, CDC42BPG, OXNAD1,
OAT, AAMDC, WWTR1, E2F6, ADGRE2, CIP2A, OAF, CRIP2, RFT1, NUFIP1, PMEPA1, FGFR3, CEP57L1, CCDC184, HACE1, KIF3C, GRAMD2B, CLCN2, TMUB1, CCT8, PHF13, AGR3, KDELR2, CDCA4, CAT,
NELFB, C22orf42, DYNLT2, PROCA1, PHF20, PHLDA1, TRMT1, DNM2, B4GALT7, EIF2AK4, TIGD1, CA12, FOCAD, CT55, GTPBP6, NRN1, PADI2, CCDC102A, CPNE7, GALK2, SPTA1, H1-4, PRP4K, SEPHS1, STARD10,
SNX32, TCAF1, TMEM60, TYW2, NXPE3, BEST1, ZNRF2, TRIM13, HEMGN, ETV5, NUP85, RFX5, BICDL2, CDK5RAP3, TULP2, ZNF439, SLC9A8, MPP1, APPBP2, SNAPC4, UBL7, CBR3, NDUFA8, RBM27, SPIRE1,
HNRNPUL2-BSCL2, TP53RK, CTTNBP2NL, RFC5, ABCG1, PPP2R3A, PPP1R14B, SIGLEC7, THADA, CLDN9, NOD1, COX6B2, FIG4, SMAD1, GALNT12, HACD4, PRMT1, FANK1, H1-3, RBBP8NL, CLIP4, FUCA2, LAMTOR5, ACCS, PIWIL4,
PAPOLA, HSD17B11, RABL3, RUSC2, ACTB, HFM1, GTF2H5, PSMD2, RAP1GAP, ANKRD23, UBQLN1, RWDD2B, CYP20A1, TPST1, IL1R1, ADPGK, SLC26A4, TEX10, WDR62, ABCB7, DPY19L3, ITPKC, IMMP2L, ZNF221, DNAJC4,
DDX60L, INPP1, CA5B, CEP164, MYO9B, RNF213, C11orf65, KRTAP29-1, ARRB2, ADCY7, MFAP3, WDR35, ITPR3, SMS, YPEL5, ALOXE3, SNED1, SHBG, A1BG, TMEM185A, SNX17, BAIAP2L1, RAB7B, C1orf185, ADA,
BTD, MMP11, UQCRQ, FECH, NIFK, POC1A, SLC7A8, PLXDC1, TSC2, MIS18BP1, TWIST2, NDRG3, CRACD, CARD9, CENPS-CORT, GATA2, SELENOP, SEMA3C, PITPNM1, SMIM15, PTPRF, MEIG1, HHEX, AP2B1, RIIAD1,
ALDH5A1, EFNA4, RABEP2, ATP6V1A, EMD, ENOSF1, GPD1L, ZNF3, ZNF23, CEP57, ADNP, CDC37L1, TK2, CINP, RPS28, OGFOD2, MMAB, LRRC28, CDAN1, RGS12, DENND1A, ZNF233, RNF212, CDKAL1, RNF181,
PWWP3A, TSEN15, POLE, TRIM23, KDM4B, ODR4, KIF2C, NDUFB5, PXMP4, PYGO2, DDX49, LMO4, IL18, ARRB1, NPAS1, PLPP1, WBP2NL, WDR45, NAGA, PURA, TBL3, CD46, TMEM212, SCIN, UCK1,
KNSTRN, PCBP4, SLC12A9, ADGRF3, RLIM, ALKBH1, CDC27, KCNH2, EID1, GLOD5, GOLGA7B, SLC33A2, INAVA, GALNTL6, NDUFB8, ARHGEF28, NPW, MINDY1, NOTCH2, SPAG16, P4HA3, XRCC4, NREP, RTBDN, SNRPD1,
ZNF317, HIVEP2, KMT5A, CDC123, PTGER1, KLF15, PDHB, ADPRS, GEM, ACIN1, TCF3, PPP1R15A, DAG1, ZNF615, DUSP4, ZNF763, DIMT1, HNRNPA0, HSPH1, ZNF284, ZNF440, UTP4, PDIA6, CDK16, NMNAT1,
NLK, CFAP298, ZNF681, RPL10A, LXN, CHERP, TMEM223, STKLD1, USP8, PIK3C2B, PPM1H, TMEM164, ITPR2, TBC1D10C, TACO1, EXT1, FAM81B, NUDT8, MYSM1, SLC15A4, TBXAS1, KIF6, CCL4, DHX30, DXO,
CEP192, GPATCH1, MAP2K7, ARPC1A, INTS4, SP3, CTPS1, BCKDHB, SNX15, RASGRP3, RLF, ZNF280A, RDH11, KIAA0232, HS3ST3B1, PARD3B, GTF2F2, STK4, CDR2, NUDT16, WDR4, ANKRD37, PISD, SOD1, SSNA1,
BLOC1S1, BIRC2, MITD1, ZNF19, RASAL2, SLC16A4, MLXIPL, FGGY, POLR3F, CHTF8, PARP6, TOM1, ARMC8, FOXP3, MARCHF8, GRIPAP1, RSL24D1, GRHL1, PSMD13, ABCA3, POLR2F, BDKRB2, CYC1, TMEM267, NUP50,
GPR150, TAOK1, INPP4A, ARPC3, RBM39, HLA-DPA1, SETD2, GPNMB, KCNJ2, ANO6, SPRTN, RRP36, ACAP1, TM9SF4, PDCL3, RAI14, MCM7, LOC441493, EPG5, TRIM34, TAPBPL, SNAPC1, TARBP1, OOEP, RNASEH1,
OPRL1, DCTN4, MIGA1, ACTN4, VAMP1, WDR31, SNAP47, FAM220A, ARPC5, RPL7L1, EIF3H, YDJC, DHFR, SLC25A16, DOCK7, FOLR3, KLHL6, MAPK6, RPS15A, LRRC75B, GPR63, NLRP12, LCA5, RNMT, PCIF1,
DPYSL3, STRADA, SLC6A9, CDK13, TMSB15B, CD74, EPPK1, ANKRD31, STRN4, CFAP61, DHODH, IRF1, ZNF138, SUSD6, UBTF, ARRDC3, POLQ, ASMTL, CDK18, ZSCAN23, CACUL1, SLCO3A1, MTCL2, SLC25A39, TPX2,
ZEB1, PIPOX, RPLP0, AASDHPPT, RNF7, MS4A6A, ZFHX2, XRRA1, SH3GLB2, CCNB1, TOMM70, PDZD11, TNPO2, NAP1L4, LRP2BP, BNC1, GBA1, MAPT, TTC39A, DBR1, STAG3, TBCD, RBM12, H2BC21, PSMC4,
PPP1R3D, NAA10, IL33, USP22, UQCRFS1, ENSA, CFAP119, RPS6KC1, SOX6, DSCAML1, TRIM11, ZNF229, PCGF1, ACRBP, TXLNG, UNC13B, BIN3, PLEKHA8, ITGA1, MAP3K2, PDE4A, ZNF81, MYEOV, KPNB1, ZNF254,
IP6K1, PPM1K, LAMB3, NUDT19, ABCC2, GAS2L1, RRP8, RNASEH2A, PGS1, KLF6, SPTY2D1, ZNF766, OIP5, ADAM11, ENTPD1, CAMKK2, ILK, HSH2D, SIK2, TSFM, XKR6, SUCLA2, ATF7, RRP7A, PHF7,
OCIAD1, TRIM39, LZIC, AMOT, NT5DC4, TIMELESS, TBX3, GNA14, FAM229B, CFAP43, FOXJ3, ZNF414, TTLL11, METTL4, SMIM10L1, FPGT, NIN, ANKRD63, CXCL2, C2CD5, PRKDC, GATD3, MAN2B1, PAIP1, SEC61A1,
ARHGEF16, CILP2, LRWD1, TTLL7, KTN1, HSPB9, CGRRF1, DCTPP1, AP4E1, MSANTD4, ERCC4, EN2, AKAP3, LY86, ZNF282, CHAF1B, POLR2I, GOLM2, WNT16, AQP9, NUP205, MTCP1, ZNF214, MAPK3, DACT2,
TGFB3, GINS4, DLX4, CLOCK, SLC44A4, PRKCD, FASTK, NRXN3, TFDP1, ATP6V1G2-DDX39B, RASGEF1B, ENTPD4, ZNF736, CLIC3, ST6GALNAC4, SAP30L, WDFY2, TNNI2, LYPD6, GTF2F1, PLEKHH1, TRBV30, TNF, CTDNEP1, ANKRD36B,
TMEM198, TSEN34, SLC52A2, TAGLN2, DDX23, BYSL, CCDC24, KIF18B, DAZAP1, GNMT, ZNF543, TPK1, PAQR8, SLC30A9, NUAK1, LAPTM4A, DDX53, CUL5, OCEL1, RPS7, SFT2D1, RING1, PUF60, NRARP, DOK1,
CARD8, RPUSD3, NHP2, ZMYND15, HYAL1, PFKFB4, GTF3C5, SEPSECS, CNNM1, AMOTL2, MCM3, TPBG, SF3A1, NDST2, RAP2C, CEP70, FAXDC2, HSPA5, MRPL55, PPP1R16A, PNP, ADCK1, TBL1X, UBB, SORBS1,
STK24, ARB2A, YIPF3, KLHDC10, UBE2D3, SLC6A16, KRT5, SLC25A33, TANGO6, TREM1, PSTPIP2, ACAT1, METTL22, IL40, LPCAT1, CT62, SEPTIN5, GPR108, ABHD10, COX8A, TTC9, NRP1, THAP3, DNAJB5, ANKMY2,
CREG1, PDXDC1, CCDC7, TYMP, HELB, NFS1, GPR180, H2BC18, SFXN5, LONRF3, ORAI3, ULK4, FBXO5, HCST, DDX20, YIPF1, PPP3R1, SMAD5, ZNF354B, CSNK2A1, ACP1, ZNF488, MBTPS1, CHM, VPS33A,
TRNAU1AP, MSH5, PLOD1, CEBPZ, LYPD3, SLC5A6, DNAAF6, CBFA2T2, SULT1B1, MAP3K9, CASP1, ATP6V1G1, TRBJ2-2P, FXN, EGR3, GALC, FDXR, SLC39A1, CFAP410, KCNC3, CCDC18, H3C1, DTD1, SSR4, SKA1,
TFG, TMEM158, DCUN1D2, CEPT1, SH3TC2, POLRMT, CTSV, LRTOMT, TUBB6, NIPAL4, KIAA0319L, GNL3, ZNF292, RIMS3, GAS7, ABCD3, PLOD3, FAM222A, FZD7, KHSRP, DHRS7B, SLC2A14, DYNC2I1, PECAM1, USH1G,
EVA1A, CASS4, CNIH1, VSNL1, GFUS, KRTAP2-3, RNF34, SEPTIN7, STMN1, ARNT2, ZNF606, CYP2R1, TIMM8A, SLC9A7, MCCC2, PPIA, PPP1R37, TACC3, TMEM11, SFXN4, OGT, SAP18, CHMP1A, XKR9, SS18,
TACSTD2, PTPN18, UST, FAM120A, TMEM231, CDC34, AGPAT2, ZBTB48, LOC645967, MSX1, POLE4, MAB21L4, RRAGB, MBOAT2, GABPB2, PSMD3, BPNT2, STK17A, FSIP1, TOR1B, RCOR3, NAPEPLD, NTAQ1, EEF1AKMT4-ECE2, BABAM2,
STAM, ADAM15, TRERF1, CCDC190, LBR, JUNB, ACTG1, POLA2, HDAC10, ZKSCAN2, SLC17A3, TMEM116, ZNF175, OLFML3, ADH1B, NXT2, SLC5A3, SVIP, LRGUK, KDM3A, MPZL3, SOS1, PRRT1, SLC35F6, GXYLT1,
RAD54L, CSGALNACT2, DDX25, PRDM11, C6orf120, UBA1, C12orf43, ZBTB18, SLC30A7, MPG, HPS6, LOC730098, NR2C1, ITGA2B, KMO, DOK4, POLD2, ATP1B2, CSRNP1, DECR1, FNDC3A, SPARC, C17orf67, SUMO1, CHCHD10,
PPP1R1C, RPL13, RRP15, ZNF773, SERPINB5, ZNF665, RNF145, CD151, TBC1D7, CSF1R, PLPPR2, TCN2, DPP3, SCRN2, CCDC83, HAS3, UBC, ZNF512, KANSL3, TMEM255B, NSFL1C, VAMP4, COX4I1, ZFP36L2, RFX1,
GAA, COPE, VPS52, RNPEPL1, SKP1, USP54, ZNF721, FAM24B, CNEP1R1, UAP1L1, PRSS16, ITPK1, RIF1, PIGP, GADD45GIP1, NEK1, PLIN5, P3H4, UTP25, CD320, VWA3A, WDR83, CCNO, KLF5, KRT18,
ARHGEF11, SET, PNPT1, MAPK9, ZNF670, ZNF396, TIMMDC1, DPH7, NFE2, FAM174A, NRP2, UPRT, RNF44, CCDC61, FOSB, CD70, SEPTIN10, MTMR9, DNMT1, NEIL1, ETV6, ATP23, ENPP5, PEX6, DYM,
IL2RG, ANP32B, IKZF3, TRIP12, SPPL3, IL6, RAB36, OXTR, EIF2B5, ALKBH2, VPS28, PPP1R3B, RBM23, CLDND2, LTA4H, WDHD1, GGA3, MRPL33, ACER3, SLC68A1, TFAP2A, MYO10, NUP35, HIPK3, PIGL,
GPLD1, IRAK1BP1, KPNA1, SAMD10, ARMC9, XYLB, MPIG6B, DHRSX, CYP39A1, SETD5, CYBA, EXOSC5, PALD1, KANSL2, ZNF431, ZNF180, CENPBD1P, CCT3, BRPF1, TRIM25, H1-0, ZBED5, ZNF566, ZNF548, SIX4,
RETSAT, SEMA4D, ASF1B, AIMP1, NUF2, H1-5, HMGCS1, CCR3, LYZ, SIX5, NCAPH2, FAM76B, PSMD9, MGAT5B, SRSF9, PLA2G2C, C9orf85, TNKS, RAB1B, IL2, TUBB4B, ING5, HSDL2, RFFL, SUPT6H,
HERC6, ARHGEF7, LCP2, ARHGEF10, LARGE2, MOAP1, YIF1B, OTUD5, SLC4A10, TMEM256-PLSCR3, PCNX3, TNNC1, ABHD16A, NPM3, AURKAIP1, IPPK, MYH9, SNTB2, ZFP3, SPATA12, KMT2A, LIPE, PTOV1, ANXA4, MMP24OS,
WDTC1, DHRS1, RPS5, CPOX, CHD8, RNF216, AP2A1, CRHR1, THOC5, AKAP1, FEN1, BRWD3, TMEM238L, CPAMD8, P4HA2, SYTL3, DYNLRB2, KARS1, PML, CSNK2A2, EML1, IFITM1, NPL, ZFP82, NIP7,
GPX4, SLC27A1, EIF3K, MIF, NDUFAF7, ITGB2, ZYG11B, SMOX, BABAM1, CSF2RA, ANGEL1, KLF10, ATXN1L, CMKLR1, KATNAL1, FOSL1, ISG20, SRRM1, HESX1, FOXP2, MRPS18C, KIF5A, TRIM47, LRR1, TEX2,
ACVR1, ARL6IP4, RNF138, TRIM5, C3orf70, NSUN2, MYL12A, FYCO1, ANKFY1, TMEM250, KLHL41, CCT6A, FKBP2, WDR48, MZF1, SLC6A6, AGO1, DNAJB9, SCOC, PNO1, MAML2, AUNIP, ENHO, ALMS1, ZC3H11A,
KRT6C, PHF8, TRAM1L1, COQ6, PYCARD, PNPO, RPL36A, MUC13, PPP1R26, ASDURF, TUBA4B, E2F8, AKR7A2, QPCTL, CCND3, ST8SIA4, SMC6, ETFDH, BAZ2A, SCG5, NAA80, IL3RA, CDK1, SSPN, CACNA1A,
ATP5MF, GLIPR1, TXNL4A, MRPL35, JMJD4, CDON, KRT23, PARP11, NKAPD1, PPP1R3C, ATF5, H2AJ, SLC35A3, GOLGA7, SLC44A2, PIH1D1, ZHX3, SLC35E1, MRFAP1, GDI2, MIEF1, CDC6, LENG1, APTX, NKTR,
CLK1, PGAP6, ALDH1A3, OBI1, LPIN1, CALM2, ACSS2, SIRAL1, MAST4, LIMS1, PRPF40B, NCKAP5, SNW1, DNMBP, ARL2BP, COPS4, PEA15, OTUD1, EGLN1, ZC3H4, TXNRD1, SLC25A30, LYN, ID2, SMYD3,
SYNGAP1, ZC3H8, C2CD4D, DHRS12, ANKRD13B, ARPC5L, MKNK1, NR2E3, MTMR3, SPATA24, PRSS51, HEY1, CKAP5, TMEM67, ARF5, FBXL17, PDZD7, RABGEF1, CCAR1, FA2H, RBM19, DOCK11, MARCHF1, ZNF827, SCAND1,
TUBA4A, BET1, MMACHC, FLYWCH2, ITGA2, IKZF1, CCDC87, RAC3, QTRT2, POU2F1, TXNDC5, PABPC1L, DBT, ETV4, TMEM63A, SLC2A4, LRSAM1, OLR1, INPPL1, P4HA1, KIF1C, GFI1B, RPL30, NAV1, GGT7,
CALR, ENTR1, RO60, TRIM26, GPR21, VAC14, NDUFA7, GJC2, CISD1, ATP9A, FCMR, FMN1, ATP2B2, USP5, AMPD3, ATP5F1C, DSCR4, GNLY, STUB1, CCDC78, ZNF416, ANKRD26, ETS2, COL17A1, HOMER2,
HOXB6, TAF8, HSPA4, EIF4G3, ZNF596, HNRNPUL1, ENO4, C12orf57, CYB5R1, CCNF, FIRRM, LRP10, SLAMF7, MON1B, ZKSCAN7, ORC3, RGL2, ACTR3, PCNX1, CRLS1, PHLDA2, KIF5B, MARCOL, C11orf98, ATP5PO,
MSX2, ALG10B, TRAJ61, WWP1, ZDHHC7, AKAP9, MRRF, EPC2, MORF4L1, DUSP23, SIRT5, GTPBP8, SPNS2, TBPL1, SH3BGRL, TGIF2, RBM38, OR51B5, SNX33, FSBP, NFX1, ARMCX4, CLDN1, GNE, PTK6,
SELENOI, ZCCHC8, CTBS, PLSCR4, AK5, ERP29, NCAPD3, STRIP2, CORO2B, PTPN12, KCNK6, THAP12, PRR5-ARHGAP8, SYN1, SHOC2, ZNF404, H1-2, KDM5B, NME1, SMAD3, NELFCD, KANTR, LRRC27, CLDN12, USP37,
HIGD2B, DENND2D, WASF3, SLC25A24, POLR1C, UBAC2, ZNF687, BORA, UPP1, FOXA1, POLR2K, TPRKB, PARP14, MYEF2, TMEM138, INTS10, COX5A, RPH3AL, POLG, DZIP3, UBL3, HAUS4, MEX3B, CSKMT, SLC25A35,
SMG9, SARS2, WIPI2, CRTAP, VNN3P, SLCO4A1, EIF2B1, EPS8L3, TRIM22, MYH10, SOX2, SCD, IVD, EPB41L4A, PNMA1, PKNOX1, MGME1, MPZL2, MAP3K4, MRPS24, RBM26, IGFBP7, TULP3, DSTN, ANKRD27,
ANKRD28, MRPS7, UBE3B, C20orf96, AP1B1, TTL, TAF4, GID8, ZFP91, C14orf93, NOL9, ZNF41, PEDS1, ATP5MG, GTF2IRD1, RTL10, PLEKHF1, CEP112, ATP6V1F, CLK3, F8, FXYD3, MTIF2, DNAJC7, DDX11,
BUD31, MAT2B, DDX19A, PPP1R3F, NOL8, PLPP5, SFT2D3, TFPI, POLR2B, ZFP41, PCOLCE2, PXYLP1, SRRD, KPNA5, HDAC3, STT3A, BEST3, FHIP1B, SLC25A13, MME, FBXO25, EIF4A2, SH2D5, MEIOB, CCT5,
CCZ1B, ECHDC3, EFCAB13, SMYD2, EIF2D, METTL2B, WWC1, EIF3J, MDH1B, PLD6, GPHRA, LOXL3, BTG2, ALDH3B2, CCDC112, MARCHF7, PRKAA2, SF3A2, ZNF764, HIC1, YIF1A, ZNF563, TECPR2, MBIP, DCLRE1A,
ZNF76, CLCN3, PSME1, CSF2, ATF3, DEPP1, LTB4R2, DNAJC25-GNG10, RPS6KB1, MPLKIP, TNFRSF21, USP34, ZNF638, ESS2, MDH1, DTL, KDM5A, TIMP1, PPTC7, FMNL3, AKT1S1, NDRG2, ZRANB3, PLEKHA3, EFCAB14,
SLC25A42, IL12RB1, PUS1, PMEL, TXN2, TRMT13, OTP, TEX11, SLC35F2, ZC3HAV1, FLACC1, XPO1, PHLDB1, NAB2, NUDCD3, CTCF, THRB, SNX31, FAM120AOS, TTC7B, PIGV, JOSD2, OR4Q3, DNM1L, TTF1,
MTTP, EMG1, SPG21, FCSK, RNF220, LYPD5, KDM4C, METTL13, KRTAP4-7, DYNC1I1, DPH6, NFYB, RHBDF1, NR6A1, ZMYND11, KIAA1586, RNF5, ATP6V0D2, PTPN6, PIM1, ZNF593, NKX3-1, POLR3G, HMMR, UHRF2,
RPS3A, VGLL4, LIN7C, IQCH, SHB, IDO1, WDR20, GINM1, AASDH, C17orf75, FOXL2NB, SAMD4B, CRCP, ATG7, ELOVL5, ADGRG3, SDHC, DEDD, LAMP2, MRPS34, BMP6, CKLF-CMTM1, RPAP1, PRLR, RGS3,
ZNF30, RSPH1, ZNF281, CPA4, CCDC134, ARFGAP3, PTPRN2, OAZ1, STMP1, RFX7, ACOT2, MAD2L1, GPN1, MYBBP1A, MID1IP1, PELI1, PIGQ, DGKZ, SP100, CISD3, MRPS22, SAMTOR, CATIP, HBS1L, NADSYN1,
POLD1, USP49, SNRPD2, ARID2, ADGRE3, ATRX, AHRR, RPL32, CCN1, CDA, SPACA1, PLCXD1, GPC2, DHX16, H3-3A, CROT, SAMD9L, LTAP1, HDAC6, MRPS30, TRMU, IFI27L2, GLIS1, SGSM3, DHX9,
SLC25A27, ARF1, HNRNPF, KLHL34, PLD1, SLC25A10, RNASE4, PBK, HCLS1, RCN2, NRBP1, CCDC40, ZNF337, TMPRSS11D, RILPL2, ZNF561, TMEM129, PIAS4, CLEC4G, GNB5, FKBP1B, ZBTB34, DNAJC30, DDX28, GPR183,
IFT122, SLC27A2, SAXO1, LMBR1, RRAGC, SWT1, RBPMS, IL4I1, ANXA11, PPAT, GGCX, RBBP8, RAB4A, CDC73, DCAF1, AHCTF1, RIDA, NTHL1, ELOVL7, ZNF121, LENEP, ODF2, ATP6V0E2, METRN, RPL36,
PAPOLG, ATP8A1, PABPC1, SCAPER, MTBP, PLCH2, PSMA4, PMF1, LMNB1, BRD9, LNX1, RPP25L, MT1E, DIXDC1, BCAM, ZNF506, EXO1, USP3, GGNBP2, RPL3L, IFIH1, TTC21B, OSBPL2, TMEM126A, ACBD7,
ATP5MK, CFL1, QSOX1, VTI1A, KLF13, RFESD, MX2, ESR2, CDCA3, RPL23A, SSX2IP, TTC14, MRPS10, ZNF846, TMEM43, LIN52, C15orf40, ATXN7, ACP3, ARFIP1, RPS6KA1, NDUFS1, E2F2, LRRC71, CADM2,
PGC, LUC7L2, RAMAC, KDM6B, PLA2G4B, FMC1, FAS, NEK6, TMEM132A, LEMD2, ARG2, PLA2G4D, RAD21L1, AFDN, ZNF487, ETV1, LARGE1, BTBD8, XRN2, TXNDC9, SACK1H, GBP3, CFAP70, LY6K, HCAR3,
CCDC191, ARRDC1, DPYD, AMBRA1, KCTD20, IRS1, DDB1, PTCD3, AIRIM, KIF20B, RASGRP2, HSCB, MICU1, MOSPD1, DCTD, HIF1A, NUDT5, KCNK5, CRBN, BLOC1S5-TXNDC5, CD34, CREB3L2, KDM5C, PRR11, PAX3,
PLD4, ITGB7, CDK5RAP2, YY1AP1, RAB29, RAB28, TAOK3, CRYZL1, CHCHD5, PHACTR4, ZNF839, RNFT1, SCO2, GPR39, MT-CO2, CYRIB, BEGAIN, ZNF83, TSPAN3, BOC, ATG12, GNAQ, RPS10, CPSF6, CDK6,
GSTP1, SRPRB, SLC30A2, GTF2H4, ECI2, HM13, KCNE1, PRLH, DENND6A, GLB1, L1TD1, GARIN5A, TICAM2, IKZF2, SNRNP25, FBXO15, NPAS2, TSPAN5, MRPS17, MARCHF6, ZNF470, SMARCD2, ANAPC16, HMG20B, JAK1,
ZFYVE27, YIPF6, ARHGEF4, WASF1, NBPF11, RALA, CDC25B, CCL22, NUP107, PNPLA8, IFT140, DRAM1, CPEB2, SCML1, HJV, CEACAM7, MORC3, TRAJ59, CLCN6, CLEC4D, HPS1, MYDGF, GNPDA1, IRF2, ERG28,
PCDHAC2, ATP6V0E1, DDX17, QSER1, MANEA, CASP10, GDPD5, DNTTIP2, HTR2B, SLC27A4, LAP3, ELF4, MUC20, SCAF1, SDAD1, CDK17, ZNF426, METTL25B, HIVEP1, TELO2, WDR91, HMOX1, S100A3, SLFN5, LMTK2,
CAMSAP1, SLC25A14, STAG1, PLEK2, ORMDL1, KIF18A, IER5, TRAK1, CYSLTR2, GPS1, THAP10, SH3BP5L, JAGN1, NUP155, IKBIP, KCNIP4, STAU2, TOR1AIP2, ZUP1, TAFAZZIN, MMS22L, APP, GAD1, FBH1, STAT5B,
SHISA4, QSOX2, MIS12, PRCC, TSPAN31, ZNF326, ZNF224, HELZ2, TOR1A, HPDL, RSL1D1, FARS2, DCAF11, RALGAPA2, RGS18, KCTD19, HRAS, AGO3, AGAP1, CRIPT, TCF15, SEC14L3, VPS37A, CCT4, EBP,
TBC1D16, MED20, REPS1, OXSM, BBS9, UQCC3, CATSPERG, PRRC1, ATXN3, ABHD16B, ATG10, TVP23C, FDX1, MPI, ZNF419, PITRM1, BCL11A, CCDC138, ZNF518A, GABBR1, SLC2A9, MBD3L1, CLCN1, ARL14EPL, UBXN8,
NCR3LG1, TDRD7, BAIAP3, AHNAK2, LMO7, PSPH, SACK1G, SPTBN4, TPM3, PLBD1, B4GALT4, RAD51C, MPV17L2, CRISPLD2, ZNF32, TERF2IP, LBH, MAP2K3, TCEANC2, RSRP1, AURKB, COP1, PPP6R3, C5orf63, CDC42BPA,
NANOS1, NLRP14, BPGM, RPL21, KLHDC8B, CSNK1D, GIMAP8, PIH1D2, NKX6-1, PACS1, CENPA, UFD1, ALDH6A1, ZNF174, CHD1L, SH2D7, EIF2AK2, KRT80, VEZF1, KLHL12, RINT1, LIMK2, MSRB2, GATC, MRPS23,
FNIP1, HSPA9, XYLT1, RYBP, FICD, PYGL, LHPP, SERPINA1, C1orf216, MXD3, DCTN6, GATB, ABRAXAS2, CUL9, FLOT1, PEAK1, LPAR6, YARS2, DBF4B, CREB3L1, RPS6KB2, BAX, ALCAM, RAB22A, CDKL1,
PCMT1, SELENOM, GUF1, MBNL3, EDF1, KCTD14, SLC31A1, PRKD2, PGP, MEF2A, ATP5F1B, GRK5, AGPAT1, COQ8B, COL15A1, CDC42SE2, KGD4, LPAR5, RHCE, RAP2A, HSD17B2, ZGPAT, PABIR2, ENC1, PXDC1,
METAP2, ACSF2, DCTN5, SEC22A, CWF19L2, HNRNPA3, BCAP31, TMEM143, TRAP1, CGB7, GALNT9, ZNF514, CADPS2, SART1, CEND1, SMIM10L2B, CCNY, SEMA6A, HLA-DQA1, MAP4K2, SLC1A4, PROS1, CDC5L, FAM9B, ANKRD49,
MLLT10, LDAH, KCTD21, MED11, ARHGAP25, TXNDC16, SNRPF, OMG, ILDR2, EFL1, SLC27A5, CREBL2, RNF151, THAP6, RSBN1, SDF2L1, NXF1, SOWAHC, CDKL3, NR2F6, ING3, TMEM38A, KCNG3, NUDT4, GMPPB,
PCDHAC1, ERC2, HS1BP3, GBP2, KYAT1, RPL13A, NIPSNAP3B, PIGM, FABP2, CD99L2, HACD2, UQCC1, SKIL, TMEM273, ADCY3, ART5, SYNE1, PAFAH1B3, SRSF5, ANKS4B, PABPN1, SFTA2, RAB35, METTL1, UBE3D,
MIER1, H2BC5, GGCT, GAS2L3, HCFC1, SLC8B1, SLC2A6, MAK, C11orf68, FKBP5, N4BP1, CLDN3, ADGRF4, RPL26, WDSUB1, MEMO1, ARHGAP15, EML5, SENP5, FAM177A1, TRIM59, DENND4C, DCST2, ZER1, SLIRP-OT1,
HNRNPL, MXRA7, RNF187, ZDHHC2, KREMEN2, ADAMTS3, PROSER1, CENPQ, HILPDA, ITPRID2, RASSF4, ARHGDIA, MT1G, SRD5A1, SPESP1, GCA, FAM117A, CUL2, PYROXD2, CCAR2, TMT1A, RAP1A, ALG14, MYO18B, ZNF623,
ZBTB7C, INO80B, FAAP100, APEX1, TPRA1, GGN, TRAJ6, SDR42E1, CHST15, CHAMP1, ISY1, RNASEH2B, SC5D, DDX54, PDLIM1, MRPS25, CAD, C19orf38, SMTN, SUGP1, LRRC57, RIBC1, BIVM-ERCC5, CCM2, PSMD6,
BAMBI, MT-CO3, MCM6, FLT3LG, CSAD, CLDN25, PXT1, TTC16, MCM4, NKPD1, RAB43, GPAA1, TSEN54, RNF122, TRAK2, NBL1, DCP1B, INTS13, HOXB4, BTBD3, HCCS, NFKB1, NR0B2, DVL2, LIMK1,
PUS7, CNPY3, TIMM29, PHF3, ADD3, LRRK1, LCA5L, LYNX1, WSB1, STAT1, FAM163A, MYLIP, ABLIM2, ATP5PD, DENND6B, RNF170, PEG10, RHBDD2, ASTE1, LGALS8, USP24, USF2, TPO, GARS1, RHNO1,
KICS2, RTEL1-TNFRSF6B, DDX47, GREB1L, INO80B-WBP1, TENM2, HELZ, IMPDH2, AREG, MKS1, ZXDC, ZNF331, CCDC192, TOR4A, RBBP4, OSBPL6, EXOC5, POMP, TMA7, TDRD3, TMEM200A, CYB5D2, FAM193A, EEA1, DENND2B,
ZNF619, COTL1, SEMA4A, WASHC2C, VPS4A, PHF1, COMMD3-BMI1, NEK10, TNFSF15, KYAT3, PEX7, CDK7, SMYD4, AP3D1, ZBTB33, RHBDF2, SELENOF, CCRL2, ZNF701, MLH3, NUDT9, VIRMA, NMRK1, ATP6V1E2, KRAS,
GP1BB, B9D1, FNDC3B, CCDC92, RNF103, PELP1, MUC4, SBF2, CALN1, ELL2, EFNA1, RPL9, RBM34, TPPP, TUSC3, PGM3, TMX4, HLA-DMA, PCBD2, NPRL3, RRBP1, ZNF865, NUDT2, MDP1, ZSCAN18,
ZFP69B, VWA5A, UCP2, WWC2, COX7A2L, EID2, C1QBP, HACL1, KLF11, PSMA1, PBXIP1, STK36, PNRC2, CDH24, TCERG1, RAB5A, RSAD2, DHX33, AOPEP, NCOA3, TRUB2, KMT2C, SEC16A, APIP, SPIRE2,
HECTD4, CLCN7, SLC25A25, BRD2, GSK3A, SP140L, EIF3E, PCGF2, RIBC2, NTN4, DMTF1, NDUFB3, DERL3, BAD, MRPL30, U2AF2, UBL5, CDV3, VPS8, SKAP2, PEPD, PIGW, N4BP2, PPP5C, NDUFB10,
C1orf105, NAA50, DARS1, RASSF5, HTD2, CWC15, BCL3, SLC34A2, PFDN5, ZSWIM8, RAB33A, PRR12, ACAD11, JARID2, OXLD1, GBP6, KMT2E, IFNGR2, CEP131, ADSL, CCDC122, GTF2A1, CUBN, CRISPLD1, VGF,
SERPINB1, PSMC1, RAB3GAP1, ACOX1, PPP2R3C, ADAT1, NUBP2, SMIM5, MERTK, EXOSC4, YEATS4, TTC5, ACBD6, SP140, TRAPPC12, MAP1A, PSMD11, LATS1, SRGAP1, SH2B3, PRMT2IP, RTKN, PCCB, SNAI2, CLASP1,
CLEC6A, DCAF5, CCDC22, ADORA1, PMVK, TRBV7-3, SPINT2, ENDOD1, ZNF692, RPGRIP1L, LIPT2, PBX3, MLKL, TBC1D19, SVBP, TENM4, ATP13A1, TGFB1, INHBE, DPY19L4, PXMP2, TDP2, STXBP1, THOC7, ANK3,
CENPK, HMOX2, DHRS11, ARID3B, SMPD2, ZKSCAN5, EVI5L, NKAIN4, IQCE, SRF, SLX4IP, S100A10, PECR, ENKUR, SPICE1, APBB3, RAB13, GALNT7, PDSS1, ZNF446, NPEPL1, PRDM2, GADD45B, PPP2CB, TTC33,
GCK, C19orf12, AK2, TRIM62, SNAP25, SLC67A1, ATP8B4, EMC10, SUSD1, RBM6, INAFM2, IL21R, TMEM191B, ADAR, SERAC1, SRCAP, ZNF674, BTN3A2, ARPC1B, PPP1R10, SPATA17, COL9A2, NIBAN1, ZFPM2, POLR1B,
TUBGCP2, APOBEC3D, ROCK2, SCIMP, SLC19A2, ZNF689, DALRD3, SPRY3, MRPL10, GPATCH11, TFCP2, PGCKA1, EBPL, THAP4, GPX8, LY75, CUTC, DHX15, CEP68, CC2D1B, DYNLL1, GTF2H3, CCR7, BBS4, KLK2,
BMPR1A, ZNF397, YWHAG, ZNF366, C4orf36, TRIM17, RUNDC3A, APOL6, CCDC188, EFCAB12, FBXO3, EP400, HSPB1, KREMEN1, HEATR1, MEX3A, CAMKMT, TRAF4, GLYR1, ONECUT2, IGF2BP3, OGFRL1, RPL39, UBXN10, ABRACL,
DST, CCDC167, WFS1, NET1, ZNF829, LTBP2, TRNP1, PHLPP1, CREM, TRAM2, NOTCH4, LIN9, DUSP28, SLC4A4, USP38, HMGB3, MGLL, RPAP3, UFSP2, EHD3, SLC75A1, CST5, WDR89, RSPH4A, GRK2,
FGFR1OP2, PHKA2, COIL, ADNP2, FSCN3, PTAR1, ZNF778, SYNGR3, DUSP7, CBX7, UQCR10, CCDC9B, RWDD4, PACSIN3, CILK1, DGAT1, PAX8, DCAF7, GSDMA, CGGBP1, TC2N, C12orf60, ZNF117, BCAS3, ACKR4,
TRAF3IP2, ROR1, TCP1, WDR73, SPECC1L, PPP1R11, GAS2, SUPT3H, PTEN, FAAP20, AARS2, GRB2, SPMIP8, DNAJB6, CXXC4, CEP170, AFAP1L2, CHCHD3, S100A11, CFAP97, C1GALT1C1L, THYN1, AP1AR, RUMY1, CUTA,
ZNF519, SBF1, RAB8A, NOAZFP, CLP1, EFCAB6, TBCA, ZNF583, URB1, RBM4B, SBNO2, KCTD16, C11orf71, BBS1, SRSF3, DNA2, BOLA1, UTP14A, TDG, CACNA1G, PRELID1, AGRN, GLB1L, PNRC1, SYT17,
VEZT, PHGDH, C18orf54, VPS37C, S100A9, NOS3, MYL6, EXOC1, RANGRF, RBM3, FAM13B, RMND1, KALRN, CTIF, GSK3B, SLC25A45, SGIP1, APLF, PCGF3, SUB1, CFAP52, TMF1, HDHD2, SACK1A, RAB9A,
C1orf35, EXOSC7, STX3, SNX1, CDH1, NMD3, NHERF1, GHR, FUOM, NR2F1, S100PBP, FAR1, PHF19, NDUFS6, KAAG1, FAM43A, COX7A2, TRIM58, CHTF18, LZTS2, SULF2, UPF2, AAAS, KCNJ11, COX14,
TCTN3, RBM22, TAF5L, RABGAP1L, SERPINE1, SPATC1, MAP7, FBXL2, DMRT2, GPC5, ANKRD18A, EIF1AX, NAPA, PIBF1, MORC2, C19orf81, SKIC8, PLPPR1, TMC8, SFTPA2, ASB13, MBD3, SENP3-EIF4A1, ADAT3, KCNH4,
LRTM1, KRT13, PABIR1, FANCA, ZNF669, HOPX, TNFRSF10A, DIAPH3, NCKAP1L, TMEM33, ZNF334, LAMTOR3, TNC, MAP3K20, EXOC3L2, SMAD6, IL10RB, ROBO1, ZNF200, IDI1, CHMP6, ZNF367, MLF2, XPNPEP1, PLPP6,
SYN3, CITED4, C1orf56, BCL10, SP1, FBXO21, SELENOS, PSMC3IP, DRC10, KRT8, COL21A1, CASP8, ZNF581, PIGR, GPN3, ALG1L1P, HOXA6, CAMTA1, STK11, TINAGL1, TSACC, STX17, C10orf53, PYM1, MRPL4,
COQ3, TMPRSS3, CRY2, ZNF771, KPNA4, ST3GAL5, INTS1, PSKH1, MEF2C, ARMC3, ANKRD52, SLU7, PTPN11, MCPH1, STRN, ITK, FAM120B, SNTB1, NHLRC4, RPL37, GINS1, EXTL3, KLF7, KHDRBS1, SMIM30,
DNAAF3, SLC1A3, NTNG2, ADO, ATF6, HSBP1, H2AC12, PTER, ARL16, ERVK3-1, SMIM31, JMJD8, KCTD10, HYAL3, THSD4, APH1B, C12orf76, PHLDB2, SMURF2, SYN2, SKP2, UBE2W, NIBAN2, HIRIP3, NAA35,
SCCPDH, TMPPE, NIF3L1, EVI5, MICU3, STXBP4, POGLUT1, FAM76A, MBD6, TMEM123, ULBP3, E2F5, THAP11, COG8, PAIP2, BDP1, RUNDC3B, LPP, CCDC110, PCF11, CST3, GVQW3, PIAS2, ABLIM3, EFNA5,
CDKN1C, SLC49A4, ZNF497, CD2AP, ZCCHC14, ALG11, ADAT2, BTBD9, CLK4, TMEM70, REV3L, CCDC77, POU3F2, CLTA, PPM1D, MMS19, NAMPT, TRIM63, A2ML1, APRT, ATP2A1, KAZALD1, POP7, KIAA0586, PPP1R9B,
PITHD1, KCTD4, CHCHD2, GPR37, OAS2, PRPF3, TOMM40L, CLYBL, ZXDB, ATPSCKMT, CD300H, PKD1L2, ARL8A, SMKR1, RNASEK, CEMIP2, PAK4, WAC, IFNA13, ZC3H13, SDK2, METTL17, ZWILCH, SACK1B, MARCHF5,
FAM219B, ZNF346, EFNA3, CBLL1, DENND2C, RRN3, PANK4, TMEM102, ABCF2, BAALC, NKAIN1, CEP78, RHEBL1, PRMT3, AMIGO2, MDC1, LAMC1, DDHD2, EIF2S1, GNL2, XRCC1, ELOVL3, CCDC82, MVP, RMDN1,
EXD1, GSTA4, CTDP1, PIGB, SNX7, KLHL18, SFN, ZNF33A, RAMP1, ZNF511, E2F7, MRPL53, UBE2V2, MFSD1, PLCB3, TOPORS, ATG16L2, NUMA1, SVOP, CCBE1, XRCC2, TINAG, SPATA7, CHST14, DUSP18,
NOD2, MED7, STING1, ST3GAL3, TMC6, RIOK1, BRAT1, EPHA2, ICAM3, C19orf48P, STIM2, TRNT1, ABCD4, GAB1, ABCF3, SSBP1, SMUG1, ZNF462, WDR5, C15orf62, DMAP1, ENO1, OSBPL11, CMTR2, IBA57,
NCOA6, PARP9, NUCKS1, SLC16A10, LRRC45, DCBLD1, CWC22, IL15RA, PTBP1, GIT1, DNAJB1, CPD, TXNDC12, AP5S1, FDPS, SMC1A, CENATAC, PPM1B
